# prion disease

Organism: Drosophila melanogaster
Source: Alliance of Genome Resources disease annotations
Evidence codes: IEA electronic annotation

A brain disease that is characterized by brain damage resulting from the abnormal folding, clumping and accumulation of cellular proteins in the brain induced by prion proteins.

Associated genes (4):
- Prnp: implicated, CEA (P{UAS-mPrnp.att}unspecified) PMID:35142350; CEA (M{UAS-Mmus\Prnp.3F4.WT}unspecified|M{UAS-Mmus\Prnp.3F4.CJD}u) PMID:28814578; CEA (P{UAS-MoPrP.N159D}unspecified) PMID:27477054; 5 more
- Sod1 (Superoxide dismutase 1): implicated via orthology, IEA based on SOD1 (Hsa)
- Sod3 (Superoxide dismutase 3): implicated via orthology, IEA based on SOD1 (Hsa)
- Usp14 (Ubiquitin specific protease 14): implicated via orthology, IEA based on UBP6 (Sce)

Further genes annotated to more specific terms (20):
14-3-3zeta, Gycbeta100B, nec, Spn27A, Spn28B, Spn28Da, Spn28Db, Spn28Dc, Spn28F, Spn31A, Spn38F, Spn42Dd, Spn43Aa, Spn47C, Spn53F, Spn55B, Spn88Ea, Spn88Eb, Syx1A, tau

Identifier: DOID:649
Synonyms: Prion-Associated Disorders; prion disease pathway; prion diseases; Prion Induced Disorder; Prion-Induced Disorders; Prion Protein Disease
Parent terms: is a neurodegenerative disease; is a Central Nervous System Infections; is a brain disease
Child terms with annotated genes: Creutzfeldt-Jakob disease (20); Gerstmann-Straussler-Scheinker syndrome (1)
